# acetyl-CoA C-acyltransferase activity

Organism: Caenorhabditis elegans
Source: Gene Ontology annotations
Aspect: molecular function
Evidence codes: IEA electronic annotation; ISS sequence or structural similarity

Catalysis of the reaction: acyl-CoA + acetyl-CoA = CoA + 3-oxoacyl-CoA.

Genes annotated directly (1):
- hadb-1 (putative 3-ketoacyl-CoA thiolase): enables, IEA; ISS

Further genes annotated to more specific terms (3):
acaa-2, kat-1, T02G5.7

Identifier: GO:0003988
Synonyms: 2-keto-acyl thiolase activity; 3-ketoacyl coenzyme A thiolase activity; 3-ketoacyl-CoA thiolase activity; 3-ketothiolase activity; acetoacetyl-CoA beta-ketothiolase activity; acetyl-CoA acyltransferase activity
Parent terms: is a acyltransferase activity, transferring groups other than amino-acyl groups
Child terms with annotated genes: acetyl-CoA C-acetyltransferase activity (4)
